Granulocytes, Kidney
Homo sapiens, singleCellBase

Subtypes: Granulocyte
Papers: Spatiotemporal immune zonation of the Human kidney
Tissue: Kidney

Markers, PMID 31604275 (2):
MNDA, AQP9
